Relations of Homo sapiens NR5A2 in MSigDB transcription factor motif sets, through Pathway Commons

NR5A2 has its expression controlled by ESRRA; GATA1; GATA3; GATA6; HNF1A; HNF4A; ITGAL; LMO2; NR1H3; NR1H4; PITX2; RXRB; SREBF1; STAT5A; ZNF384.